Disease: severe pre-eclampsia
Species: Saccharomyces cerevisiae S288C
Database: Alliance of Genome Resources disease annotations
Description: A pre-eclampsia that has symptom at least one of the following: SBP of 160mm HG or higher or DPB of 110mm HG or higher on 2 occasions at least 6 hours apart, proteinuria more than 5g in a 24-hour collection, pulmonary edema or cyanosis, oliguria, persistent headaches, epigastric pain and/or impaired liver function, thrombocytopenia, oligohydramnios, decreased fetal growth or placental abruption.
Identifier: DOID:13129
Synonyms: antepartum severe pre-eclampsia; postpartum severe pre-eclampsia; severe preeclampsia; severe pre-eclampsia, with delivery
Parent terms: is a pre-eclampsia
Evidence codes: IEA electronic annotation

Associated genes (1):
- TMA108 (Tma108p): marker via orthology, IEA based on ERAP1 (Hsa)
